Organism: Homo sapiens
Source: Enrichr library CellMarker Augmented 2021
Set type: marker genes of a cell type
Resource: http://biocc.hrbmu.edu.cn/CellMarker/

Genes (101):
CDH1, HSD11B2, DSG2, MYH14, HNF4G, ARL14, PLS1, TOM1L1, ENTPD8, EPCAM, DSP, BICDL2, CDX2, HOOK1, NPNT, LSR, PKP2, MNX1, GRB7, RAB25, ESRP1, MARVELD3, ERBB3, PRSS22, TMPRSS2,
S100A14, MYO5B, SLC44A3, CKMT1A, B3GNT3, OVOL2, TSPAN1, TJP3, AGR2, PRR15, FAM110C, C1orf116, WWC1, FOXA1, CHMP4C, PKP3, FA2H, MUC13, PDX1, SOWAHB, CRB3, TMEM125, EPS8L3, CDC42BPG, CDS1,
MST1R, CKMT1B, EPB41L4B, GOLT1A, RBBP8NL, KRT8, KIF12, BAIAP2L1, C1orf210, PRSS16, OR7E14P, CLDN4, DDC, GRHL2, OVOL1, PRR15L, CAMSAP3, CGN, CXADR, SCNN1A, SDC1, CD24, SMPDL3B, OCLN, FOXA3,
CBLC, IL22RA1, KRT18, MAL2, KDF1, CLDN7, TOX3, LAD1, GPRIN2, ARHGEF16, MISP, EPPK1, CLDN3, RIPK4, KRT19, AP1M2, RHPN2, IGSF9, GPRC5C, USH1C, MUC3A, ELF3, PRSS8, ESRP2, FOXA2,
SACK1B

Set: PDX1+ Pancreatic Progenitor cell:Embryonic Stem Cell
